Organism: Caenorhabditis elegans
Source: Alliance of Genome Resources disease annotations
Evidence codes: IEA electronic annotation

Associated genes (3):
- asm-3 (Putative sphingomyelin phosphodiesterase asm-3;Sphingomyelin phosphodiesterase): implicated via orthology, IEA based on SMPD1 (Hsa)
- asm-1 (Sphingomyelin phosphodiesterase 1): implicated via orthology, IEA based on SMPD1 (Hsa)
- asm-2 (Sphingomyelin phosphodiesterase 2): implicated via orthology, IEA based on SMPD1 (Hsa)

Disease: Niemann-Pick disease type B
A Niemann-Pick disease characterized by visceral involvement only and survival into adulthood that has material basis in an autosomal recessive mutation of the SMPD1 gene on chromosome 11p15.4.
Identifier: DOID:0070112
Synonyms: acid sphingomyelinase deficiency, visceral type; Niemann Pick's disease type B; Niemann-Pick disease, adult non neuronopathic; Niemann-Pick disease, non neuronopathic type; Niemann-Pick disease, visceral; sphingomyelin/cholesterol lipidosis
Parent terms: is a Niemann-Pick disease
